Set: cyth2
Species: Homo sapiens
Database: Harmonizome dataset GeneRIF Biological Term Annotations
Description: cytohesin 2. The protein encoded by this gene is a member of the PSCD family. Members of this family have identical structural organization that consists of an N-terminal coiled-coil motif, a central Sec7 domain, and a C-terminal pleckstrin homology (PH) domain. The coiled-coil motif is involved in homodimerization, the Sec7 domain contains guanine-nucleotide exchange protein (GEP) activity, and the PH domain interacts with phospholipids and is responsible for association of PSCDs with membranes. Members of this family appear to mediate the regulation of protein sorting and membrane trafficking. The encoded protein exhibits GEP activity in vitro with ARF1, ARF3, and ARF6 and is 83% homologous to CYTH1. Two transcript variants encoding different isoforms have been found for this gene. [provided by RefSeq, Aug 2008] (NCBI Entrez Gene Database, 9266)
Set type: biological term
Association: gene-biological term associations from literature-supported statements describing functions of genes
Measurement: association by literature curation

Genes (3):
CYTH2, ACTN1, ARF6
